Keap1-Nrf2[ETGE] PPI (KEAP1-Nrf2 ETGE)
Therapeutic Target Database, patented-recorded target

Gene: KEAP1-NFE2L2
Synonyms: Kelch-like protein 19-Nrf2[ETGE]; Kelch-like ECH-associated protein 1-Nrf2[ETGE]; KLHL19-Nrf2[ETGE]; KIAA0132-Nrf2[ETGE]; INrf2-Nrf2[ETGE]; Cytosolic inhibitor of Nrf2-Nrf2[ETGE]
Function: Retains NFE2L2/NRF2 and may also retain BPTF in the cytosol. Targets PGAM5 for ubiquitination and degradation by the proteasome. Acts as a substrate adapter protein for the E3 ubiquitin ligase complex formed by CUL3 and RBX1 and targets NFE2L2/NRF2 for ubiquitination and degradation by the proteasome, thus resulting in the suppression of its transcriptional activity and the repression of antioxidant response element-mediated detoxifying enzyme gene expression.

Drugs by highest clinical status
Patented: 3-phenyl propanoic derivative 2 (modulator); 3-phenyl propanoic derivative 1 (modulator)
